Regulon: NAC071 binding targets (part 2 of 2)
Species: Arabidopsis thaliana
Database: Plant Cistrome DAP-seq (O'Malley et al. 2016)
Family: NAC
Product: NAC domain containing protein 71
GEO sample: GSM1925562
Assay: DAP-seq on native, methylated leaf genomic DNA
Peaks: 15113
Target rule: peak summit from 1,000 bp upstream to 200 bp downstream of the gene start

Genes with a peak near their start, continued:
PG1, HO4, SPK1, BPS1, SDP1, AT1G03960, AT3G11780, EMB2804, AT1G49800, AT1G11850, AT4G03590, SCL21, AT1G13920, NIP2, AT2G31370, AT1G44941, ChiC, AT3G55160, AT1G02540, FXG1, AT5G59230, AT1G27260, AT5G67200, DOX1, EXP3,
AT1G77580, AT3G59080, AT4G32342, CRK16, AT2G29360, PBB2, AT1G55070, AT5G64855, AT3G04660, AT5G66080, LUL2, AT1G61095, NRPB1, LOX5, AT4G20200, EMB2785, AT1G13380, scpl20, AtATG18a, AT3G61930, AT1G52780, MLO13, AGL30, AT2G28080, AT2G21510,
AT3G24640, ENDO5, AT4G10010, AT1G62170, UGT73D1, AT1G04990, PIP2E, AT4G17240, GUT1, AT2G21440, AT3G57930, CRY2, LIN2, AT2G46600, AT5G44990, AT4G36120, AT1G55530, MIR863, AT3G02710, MPK5, ERD4, AT3G29034, COBL8, AT1G64020, UXS6,
AT3G21590, ERF2, RLP7, AT5G56890, AT1G06148, AT1G80940, AT3G57960, AT3G03870, VAMP724, KUOX1, RIC5, AT1G80150, AT2G10450, AT3G28560, AT3G62010, AT4G08555, AT2G18180, AT5G07310, AT1G36732, PYL7, AT1G11210, AT3G08490, CSLB01, AT1G49110, AT5G64230,
AT5G02090, NTMC2T6.1, AT2G23400, AT2G46995, WRNEXO, LCR23, AT3G06460, MES15, AT4G00350, 3BETAHSD/D1, YUC7, ROC4, cPT4, AT1G11100, AT3G55640, AT1G01630, AT5G55450, AT4G28790, DPB, AT1G29600, AT2G02660, TT1, AT3G11385, AT1G28870, AT3G27050,
HO3, AT3G22850, GTC2, TIM17-1, CYP79A3P, PDLP7, AT4G20190, AT3G11770, BCA5, AT2G36470, AT5G60530, AT2G12475, AT3G19235, SSL1, PAP9, GAD5, APG8A, MLP328, AT2G03010, AT5G46460, AT3G46720, AT5G12236, AT2G23945, SPP1, AT2G35360,
AT3G57540, CFM3A, AT3G24255, RPS10B, PAP17, PUB17, FHA2, AT1G17080, AT2G34540, AT3G07195, AT1G04720, SPPL2, CRF5, AT5G42490, AT4G08740, AT5G61390, AT2G44370, AT2G34190, sks3, PUP16, AT1G52430, HDG7, PDLP1, AT1G09812, AT5G13260,
AT1G03740, EXPB2, AT5G18320, AT5G43460, AT1G79190, AT3G21755, SRF5, AT2G44320, AT2G34610, AT5G01430, AT4G00840, AT3G27900, CPL5, AT2G19290, AT1G49350, AT5G58120, AT3G02590, AT1G28040, AT3G11280, AT3G17090, AT2G03470, AT5G66815, AT1G20210, AT5G41500, VAG2,
AT3G23330, HTA2, FH3, AT3G16350, TCH4, AT1G80230, RFC3, AT5G23550, AT5G25050, AT3G17500, AT1G29760, LAC17, AT5G65687, AT1G63105, AT5G41750, ATA1, AT5G64980, AT1G48510, AT1G57720, AT2G28060, AT5G14520, AT5G23280, HDH, SAUR24, AT5G05880,
AT5G04350, ASHH3, AT1G62660, AT3G05741, AT3G10440, AT2G27520, AT5G51812, AT3G56760, AT5G52990, CAT9, AT1G57775, AT2G38500, MYB14, ABCE2, PP2-B1, AT4G35905, AT5G22791, AT1G31780, AGL78, AT2G37070, CRK23, AT5G22545, CYCD5;1, AT5G02760, UMAMIT28,
HEMA3, FAD5, AT5G38250, HA8, U1A, AT2G02880, BSM, PRA8, ATXRCC1, RR18, AGL52, AT5G37210, AT3G08570, AT2G18900, AT1G66510, AT4G11410, ABO6, AT5G17350, AT3G17845, EDA24, PRR9, 2-Cys Prx B, AT1G78620, AT2G04050, PME44,
AT1G30972, AT5G56050, AT4G20000, MES3, bZIP42, CLE9, AT1G23510, XTR6, AT2G42910, LRE, AT2G41475, AT1G71700, AT5G35830, AT3G49300, AT1G21470, SPA3, AT3G54040, ESK1, SAL2, EXPA7, AT5G52700, AT4G24265, GNA1, AT3G09550, AT2G21480,
AT1G71110, MIR418, AT3G04900, ATCHX1, NAC052, AT3G59840, TBL33, AT3G43890, AT1G77840, AT2G35605, RK3, AT1G26930, AT1G26410, AT3G07730, AT5G52540, AT2G44010, AT2G28720, GPAT6, AT2G32050, AT2G26490, AT3G51730, AT3G57800, PAO5, AT1G67410, AT3G10580,
AT4G13820, FRA3, MYB118, AT5G54820, AT3G20966, AT4G34930, AT2G29250, AT3G52905, CLE10, AT1G08610, RLP24, AT5G67245, AT5G41740, SK13, AT5G55400, AT1G19410, BBD1, AT5G10730, MYB104, TRM15, AT2G05920, U2.2, SUA, AT5G39390, AT3G22104,
XSP1, AT1G25275, AT1G26800, AT4G22840, RPD1, AT5G41950, AT5G14011, PUM12, AT3G60490, AT3G51110, AT1G23570, AT5G24570, AT2G46230, AT5G63020, FUS12, AT1G28160, RLP3, LigB, LCR55, AT5G40880, AT2G26240, KCS13, EXO70A2, AT5G46640, GLIP1,
AT3G03610, U6-29, PIN8, AT5G60400, UNE1, AT1G53440, AT4G39530, AT1G21480, BGAL16, AT1G50470, GDC1, AT5G22190, AT5G07080, AT4G30975, SRF4, VGDH2, AT1G67000, AGP2, AT3G19610, AT4G12870, CID5, AT5G47510, CESA5, RTFL9, QWRF4,
MIOX2, AT4G22305, NTL8, AT2G44580, AT4G09070, NRAMP6, AT1G14970, AT3G17680, AT1G26390, AT4G01020, AT5G07475, AT2G17760, OPR2, WNK5, AT4G40020, AT5G44910, AT1G56310, AT5G05330, AT1G66430, AT4G02870, AT5G54090, LAG13, AT4G25885, bZIP75, TGA1,
AT5G19970, AT5G48630, AT2G21980, AT1G29220, AT5G48385, AT2G35208, TPPH, AT5G01120, AT3G23840, AT5G31412, AT1G49560, AT3G46930, AT5G05820, PKS1, AT5G22390, AT1G52490, AT5G02050, LCR57, AT4G32060, CYP71A23, AT1G52600, AT5G60260, LEA7, GAUT2, ILL5,
PRPL11, AT3G53190, AT1G31520, TGA9, CCR1, IRX14, AT3G04150, AT2G31862, PTAC3, AT3G11773, AT5G42210, AT3G09320, RLP35, AT1G69790, AT1G13448, AT2G32235, AT1G74990, AT2G29220, AT5G38314, AT2G03240, AT1G56540, AT2G36440, AT1G21695, AT1G66720, AT2G44760,
AT3G53550, LCBK1, AT1G61770, ENODL16, AT5G51980, XLG2, AT5G55350, PP2C5, AT1G62225, AT3G61825, AT4G04980, AT1G32030, E13L3, AT2G42960, AT2G18890, AT2G05430, NCRK, AT2G28570, AT2G03750, AT2G28725, AT4G27595, EMB93, AKINBETA1, RLP20, AT4G34780,
AT1G04090, AT1G50220, HMGB3, NRP1, WAKL5, AT3G23460, MUR3, LSU4, AT5G37050, ckl12, AT5G52780, ABCB20, AT3G60760, AT3G55672, AT1G80380, AT5G54760, AT5G40400, SCL14, ACS2, AT2G42920, AT1G31510, AT3G05625, AT3G47650, RCI3, AT5G62730,
AT4G02220, AT3G27340, AT3G49051, cPT5, AT1G04970, AT5G14602, LTL1, TPPG, PLA2-GAMMA, AT1G24420, ASL1, iPGAM2, AT4G03620, OTP80, SUMM2, HYR1, MIR402, EXO70D1, AT4G35589, AT5G51440, AT5G57570, AT5G45280, AT1G77570, AT1G79640, AT3G58340,
AT1G48870, AT5G54630, AT3G15359, BUB3.2, GIF3, LAC16, AT1G44542, AT4G12670, UF3GT, SK19, AT2G20921, RPT4A, CYP71B9, AT4G15061, AUR1, PP2-A2, AT3G47800, HGO, AT2G21500, AT1G50680, AT2G37110, AT5G44950, ACX5, RR20, AT5G03810,
AT5G60070, AT4G04404, AT1G10810, AT4G26350, AT1G13200, AT3G25600, AT3G02740, AT5G66658, TAP38, AT5G18750, CIPK13, AT3G55190, AT4G36180, TLP1, AT5G19473, AKN2, AT5G49350, AT4G22990, AT3G52520, AT3G53320, AT4G26790, DMR6, AT4G14615, BUG22, AT5G13917,
RALFL32, SULTR4;1, DDB2, GH9C3, EXO70H4, RUG3, AT2G07000, CYP718, AT1G77770, AT5G03320, AT5G16450, AT3G62422, BST1, PRA1.G2, EMB2816, AT4G13840, ESL1, AT5G66440, AT1G19310, AT5G03820, ABCC7, AT2G22060, AT5G67140, AT2G39040, AT1G32470,
ABCG10, AT3G51320, AT1G45000, AT3G60590, AT4G13100, XTH29, CAX6, HSFB2A, AT4G31250, AT1G70130, AT5G63220, AT3G10460, AT3G49650, AT2G21670, CRK12, CYCD7;1, GSTF4, CRK13, AT4G19570, SWEET1, AT1G75860, sks18, ACR8, PUM22, GPK1,
FTSZ2-1, GAE3, AT3G02468, DPE1, AT2G38900, FUS3, AT3G20280, AT4G12690, AT5G26670, AT5G11840, bZIP58, AT4G13170, AT2G27580, AT1G72620, AT5G02640, AT1G65010, AT5G13610, AT1G76580, AT3G50695, AT5G57750, RIC3, PRAF1, CAX3, AT3G27150, MIR399c,
AT1G64360, RPK1, AT2G25770, AT5G25475, RL2, AT4G22560, AT4G03470, CYP705A30, KT1, PPH, AT1G20800, CYCP4;3, TOC64-V, VDD, MAM1, AT3G58270, AT4G34170, AT2G18670, AT1G74220, CYP86C2, AT4G00300, AT1G63100, AT5G13210, AT2G44600, ENO1,
PNP-A, AtMT4a, DAZ1, AT5G07810, AT4G17680, AT1G31250, AT2G43160, AT3G57900, AT1G78990, AT4G37170, AT3G23955, AT1G75090, AT3G14360, AT3G28510, TCP14, NSL1, AT3G05746, AT4G01760, AT3G56580, AT3G10526, MYB97, BAT5, AT4G38940, AT5G45020, RALFL15,
AT5G63690, AT1G10590, PUX3, AT4G19770, AT4G36610, PSB28, AT4G25070, AT5G06130, AT3G58360, AT5G60370, AT5G13810, AT3G61111, AT3G12420, UMAMIT16-psi, RUXF, GXMT1, UGE1, MYB83, AT1G19715, IDD12, AT4G31030, PIA1, AT2G05060, BEE2, MAP70-5,
AT4G31170, AT3G13000, AtCDC48B, AT5G35375, AT4G09130, AT3G27230, AT3G20155, AT1G19010, AT1G16858, IPT2, AT5G27238, AT1G26797, TPP2, AT3G18450, MBD10, AT1G14270, AT2G17500, AT1G68500, AT5G07610, AT2G16340, LCR58, AT5G48680, AT5G38400, AT5G15110, AT5G57820,
AT1G51130, AT4G30993, WAK1, AT2G38350, AT1G01490, AT1G02550, AT1G52590, AT5G53592, RLM1, MEE13, AT3G56930, SYP112, FMO GS-OX3, TTL4, AT5G20100, AT1G08160, AT2G07687, AT4G17780, COBL2, AT3G01313, AT5G60330, AT1G22651, AT4G37510, MTPB1, AT5G41110,
AT3G59330, AT5G23750, AT4G10925, AT3G56740, AT5G41530, EMB3123, AT2G33300, AT5G08230, ADS4, UMAMIT31, AT1G09650, AT5G15360, AT2G12905, BZIP53, AT1G23070, AT2G46810, AT3G11800, ECA2, SYN3, AT1G31935, AT2G18540, AT3G16880, LpxB, AT2G42900, AT5G18840,
AT3G12190, AT5G54200, AT1G21990, AT4G37175, BG3, AT3G42550, WOX10, AT3G17640, AT4G25900, AT1G16489, PKT4, AT2G15325, AT5G23535, ICE1, AOX2, AT3G57970, AT1G09390, AT3G18620, PHYA, SVR7, AT5G41320, AT1G16860, AT5G44960, AT5G17130, AT3G52302,
AT5G59110, BLH6, AT3G63003, MLP168, GRXC1, SERAT2;1, PFI, AT1G52618, AT1G64010, PERK11, AT3G58220, AT1G48460, AT4G23880, AT5G62210, AT1G65170, MBR1, AT1G30080, TPR9, ATRER1C1, AT5G44375, AT1G45545, AT2G26940, AT5G03668, AT1G49900, AT2G28730,
AT5G19900, AT1G20530, AT4G00780, AT3G57940, SYP71, AT3G59270, AT5G03580, XTH9, cPT9, NIMIN1, AT2G27060, AT4G02320, AT3G12950, AT5G25470, AT4G00290, AT4G31620, AT1G48610, LHW, MAP65-1, CYP71A25, NAP7, GLX2-4, AT5G12050, AT1G61470, ATHXK4,
AT2G21210, ESE3, AT4G12731, AT2G41600, IQD3, AtRZ-1b, AT2G39650, AT1G24110, AT3G53040, CLE1, AT5G57345, SWEET2, AGL87, AT4G27585, AT1G47280, TBL43, AT3G04330, AT2G20495, AT2G01010, AT1G09410, CDPK2, SPS2F, AT4G23870, SUT2, AT3G04350,
AT3G21781, AT3G24250, AT3G49150, AT4G31180, UGD1, AT5G37980, AT5G51360, AT4G36420, AT3G18670, AT2G33090, AT1G78280, TUB6, AT4G31070, BIP3, AT5G44562, PPR336, SCY1, AT1G51645, AT4G01260, ADF4, ABCG28, MYB26, AT3G24750, TAS1C, DBP1,
AT4G26385, AT5G09840, AT3G19055, AT5G21080, XTH10, AT5G59250, AT3G47610, SFH12, CIPK12, SRF7, AT1G49990, AT3G18960, AT4G32924, AT3G46840, AT3G61035, AT3G19300, AT3G45680, AT4G16920, AT1G34050, AT4G08640, TSM1, PHT1;5, AT1G29210, AT1G19040, AT4G14100,
AT3G21790, AT1G20940, AT4G23900, AT4G30020, AT4G17000, AT2G33435, AT3G23880, ATK3, AT1G67340, AT2G43860, AT5G35640, AT2G34580, AT2G17723, AT3G46800, AT3G51100, GR-RBP5, AT4G05310, PTAC16, AT1G50890, BRH1, GSTZ2, AT2G31945, NRAMP2, AT3G22550, AT2G04845,
NTRB, TPX1, AT5G54370, AT2G44730, AT2G42750, AT1G70960, AT5G10760, AT3G49730, AT2G31410, AT1G14120, AT1G60505, AT4G27450, AT2G13720, CYP89A5, AT5G20440, AT3G47040, AT3G45965, AT1G22290, CYP96A4, ALMT6, AT4G12190, GATA5, LETM1, AT5G10210, AT1G64107,
WIH3, HDA2, ABCB11, TRM6, AT4G38870, GATA20, AT4G34588, AT3G05170, AT1G29020, AT3G53402, AT5G35160, NAC074, AT1G64295, AT1G09176, AT1G76770, AT2G24330, AT4G16024, AT1G58037, AGL8, AT1G15920, AT4G23520, AT5G58412, AT1G03730, CDG1, AT2G34380,
IGMT4, MES1, ABCA5, GDU2, EXO70H1, AT5G62900, AGP3, IDL1, AT5G15390, AT2G43230, Iqd4, AT4G09970, AT5G61110, AT3G10986, AT5G63195, HIR2, IQD19, CIP4, HB30, AT1G32928, BGLU6, RLP48, ENODL14, AT1G21975, AT2G12170,
AT3G04590, AT4G09120, AT2G20805, NAP1;4, AT5G07600, AT5G09270, AT2G16450, AT3G56510, AT1G62320, AT3G11420, GASA2, AT1G09060, GXM2, AT5G54365, EMF1, AT1G63570, AT4G28811, CBF1, AT5G28910, AT3G50620, AT1G64195, AT3G13857, AT2G20360, AT4G02830, AT1G14455,
NAC070, AT1G64600, AT3G28780, ABCC12, PERK9, AT1G69550, mMDH1, AT2G18200, AT2G31130, AT1G22660, AT1G73040, MTM1, AT4G28330, HB24, HOG1, AT1G65110, AT1G28760, AT4G32560, DEG2, EXO70G2, AT1G32860, AT3G54290, AT2G44090, AT3G45242, AT5G18220,
OPR1, AT1G60300, AAE2, AT3G23660, AT2G39960, AT1G52930, AT3G44280, AT2G03770, AT3G61755, CRT1b, AT2G30430, AT3G45670, EMB2423, AT3G19430, AT1G35183, AT5G57410, AT3G03270, AT2G30000, AT1G34490, AT2G40095, AT3G61310, AT1G13670, AT1G67020, AT2G32905, AT5G64780,
AT4G30830, CYP71B2, PIRL6, AT5G20885, AT5G10770, GA3, AT4G35810, PHB4, AT1G15385, AT3G45510, AT1G23149, AT4G38560, BI1, AT5G54930, AT3G25570, RSH4, DIS1, AT4G23330, AT4G37445, DI19, GRP19, AT1G33640, CYP704B1, SDG38, AT3G04903,
PUM21, AT1G61260, AT3G15605, AT2G32179, AT1G54410, AT2G38250, AT1G48970, GATA12, TOPP9, CYP38, RPN8A, AT5G51680, AT3G09510, ARI12, AT5G35631, LGO, AT2G30540, NAKR3, PUM7, RLP38, Phox1, RKD2, AT3G15960, AT5G37450, AT4G38050,
AT2G20760, BSU1, NET4A, RALFL26, AT4G29950, DSEL, NAC041, BAG1, WOX11, XPB1, LPLAT2, AT5G47635, AT5G61890, AT3G23770, AT4G17480, AT1G07750, AT3G03510, CPK16, AT5G59670, AT2G48075, AT3G03770, AT5G51840, NAT7, CXIP1, AT5G38510,
scpl44, AT1G69990, PAB7, MSL5, AT5G04030, AT2G03505, AT1G27850, HSFA7A, AT1G67250, KEU, AT1G45150, AT4G26370, HA7, ST4C, ERF53, PIF4, AT2G18750, AT2G28810, CYP71B23, AT5G51830, AT4G29450, EMB1030, URH2, SKIP3, REM22,
AT4G10510, AT2G20723, AT3G23245, AT5G66820, AT4G02480, DLAH, SCRL26, HSP1, NAC2, AT1G33230, MLO15, AT4G27050, AT4G35360, ATG2, AT1G62950, AT5G51110, PSF2, CKL6, AT1G74545, AT5G04047, AT4G31398, STZ, SR1, AT1G80245, AT1G29570,
AT1G12890, SQS2, AT2G18720, AT3G51265, RCI2A, AT3G44716, AT3G45810, AT2G07020, ACL5, INP1, AT5G67540, AT2G35420, CAB2, AT4G39110, AT4G33560, XTH32, AT3G56410, TRM5, AT3G10680, GMI1, AT1G06450, AT1G24220, UGT75B1, AT3G18957, AT3G12955,
AT3G25580, AT3G58877, GRIK1, AT2G40390, AT1G68200, UGP3, AT2G30032, AT3G01202, AT1G48400, AT1G65160, BAG6, AT1G26240, AT2G26030, AT3G18840, WIH1, RTM3, PAL1, GBF6, AT1G19170, AT2G47530, AT4G39930, AT4G08039, AT3G01516, PLDGAMMA3, AT4G20820,
AT3G59910, AT5G25340, NHX2, bZIP68, AT3G05620, SCL3, AT2G47890, IQD14, AT5G37860, AT4G28430, AT1G76460, AT5G20970, AT1G20520, AT1G68420, AT1G72460, AT1G52325, AT2G02890, AT5G46115, AT3G04780, AT5G53790, AT5G37320, TRP1, AT4G33480, AT1G66940, AT5G64450,
STN1, AT2G37800, AT5G10820, AT5G13845, AT2G28200, MIR2111b, AT1G79240, AT3G58820, AT3G14240, CKX7, IDL3, AT2G30850, AT4G03370, ZPR4, SNI1, AT1G72580, AT5G03710, AT2G25510, AT5G06440, CLE22, GSTU1, UPI, AT3G30280, AT1G55160, AT2G28770,
AT5G54540, AT3G10815, AT1G13230, AT3G50910, AT3G15770, SIP1, AT4G00700, AT2G30840, AT4G17650, NRT1:2, AT5G01890, ABCG17, AT1G30670, AT3G15080, ZF3, AT2G09990, AT3G06780, AT1G50930, AT1G63340, CID9, AT3G09700, RHS19, AT3G27880, PHS1, AtkdsA1,
SmD3, AT3G54240, AT4G03450, AT4G18650, RFC1, AT1G19320, WRKY39, GDPD2, TFIIB, BGLU16, AT3G22600, AT5G57960, ATS1, AT2G20722, ATG18C, AT1G33670, GT2, HOS3-1, PDF1.4, AT1G20690, AT3G08870, AT3G16670, ROPGAP3, AT4G22940, GrxC5,
AT1G03620, AT2G41910, AT1G62150, AT5G54130, MPK20, AT1G76110, AT4G16490, MYB64, LOS2, AT2G35280, AT3G01820, GAMMA-VPE, AT2G41950, PLC5, VEL1, AT5G37160, AT1G28280, AT3G27590, AT1G72880, ELF4, AT2G19310, SUC8, AT1G61400, AT2G31460, AT1G11110,
AT1G73320, scpl29, CLPS5, SMB, AT1G27690, IDA, CPL2, AT5G12300, AT3G27027, HB23, AT1G24405, AOX1C, TPX2, AT2G41610, PUB15, AT5G14280, AT1G62820, AT1G05085, AT5G24940, AT5G20030, AT1G03990, AT4G02170, AT5G67040, HHP1, AT3G25120,
CKB4, RHA3A, AGD4, AT5G55410, AT4G38060, RALFL24, AT1G80470, AT2G35945, HK2, IQD30, AT3G61820, AT3G20260, AT1G03440, OHP, AT3G14395, AT3G07070, AT4G34400, AT1G31550, AT5G39940, PBL1, AT4G03290, AT1G75200, BPC6, AT2G33796, AT4G00975,
AT1G67025, AT2G30530, MYB58, PDX1.2, AT3G51632, HP6, AT2G38790, AT5G49470, CYP81D5, AT3G50290, TOP1BETA, AT3G49810, AT3G11740, AT2G41780, AT5G24316, AT5G05230, ARF11, AT2G41330, MIR843, AT5G04970, AT4G30662, AT4G37295, CID7, AT4G30872, AT5G01150,
CCB1, AGP13, AT3G23270, AT1G29240, AT5G53780, DAW1, CYP702A3, C/VIF1, CDC20.1, AT5G43020, FAD7, AT2G37160, AT4G32350, AT4G20770, AT5G40460, AT4G35380, AT1G45110, FBH4, AT2G44140, AT1G48980, MUB6, GATA11, XTH19, AT5G17847, RAB28,
CYP706A7, MIR822, AT3G05193, NCED9, AT4G16095, BIG, TIM8, AT5G19440, AT4G13500, AT2G17920, AT3G02820, AtVEX1, AT3G45935, LpxD1, AT1G04960, AT1G77340, AT1G07120, RABE1b, AT2G42450, AT4G24170, SDH1-2, PARC6, TRFL4, AT5G37200, CJD1,
TIP4;1, ADK2, STP12, AT4G18905, AT3G05570, PP2-B11, AT1G65570, AT2G36570, AT2G29870, AT4G04690, CSY5, AT4G09690, TFL2, AT4G01230, AT5G55650, AT5G42010, VCR, ANNAT4, RBL4, AT5G64910, PRA1.A1, AT5G67385, AT2G28315, NAC023, AT1G45688,
GLP4, AT4G19865, AT5G11830, AT2G04039, GAUT13, CYL1, IAA18, AT4G11950, NTMC2T6.2, AT1G23710, AT3G07190, AT5G43755, AT3G07750, GA2OX8, NIK1, AT3G43940, AT5G27850, AT3G52510, Tic20-IV, ICK5, AT1G61740, AT5G16420, AT3G07310, AT3G20510, HDA18,
AT3G24570, AT3G50610, AT3G58020, RLP55, AT5G65130, CASP, AT1G20870, AT5G01215, AT2G15670, AT5G03510, AT3G09010, AT2G28710, PSK1, AT5G01070, CRK14, AT3G59150, AT2G41473, FLS5, AT1G23530, ARI10, AT2G33390, MAP65-2, AT3G22620, AT5G64130, AT3G48275,
AT1G49470, AT1G67238, AT4G30050, AT3G50710, AT3G06035, AT4G24410, AT1G58120, AT1G34220, AT5G03020, AT1G77480, RHS8, AT1G52050, GPX4, AT4G13540, AT3G09960, AT1G27890, AT1G22030, AT2G03850, AT5G14850, AT1G72645, AT5G59480, AT4G10210, UCP2, AT1G67300, CB5-C,
AT4G15545, AT5G04050, AT4G33490, AT1G49260, AT3G18880, WRKY57, LCR26, AT5G52430, AT3G08600, GER1, AT5G58920, AT5G27310, AT2G35480, AT2G20560, AT1G69480, AT5G01460, CPK1, ATDUF1, AT5G60610, AT3G25130, AT4G24070, ATOEP16-4, AT1G09190, AT3G06750, AT2G32020,
AT4G38070, AT5G02170, AT4G08351, UGT72E1, AT3G59290, PUM19, SAMBA, AT3G56430, BBX10, AT4G11630, ARPC1A, RTFL11, AT3G57680, BGLU46, DR4, AT2G40450, AL7, AT1G69630, AT1G70120, AT1G49730, AT4G17900, RLP36, AT4G18335, GDCH, AT1G07500,
AT3G21130, AT5G38650, ILR2, GSNAP, MRL7, AT1G76892, UBP14, AT1G31960, AT3G22072, LZF1, CPK25, ABCG40, AT3G04820, CHLM, CESA9, AT1G34060, AT2G02960, AT2G34820, SGB1, REME1, MGP4, AT1G29110, JLO, AT3G49055, AGP21,
AT1G67520, AT5G61800, AT3G01327, AT1G75800, AT1G65130, AT5G38570, AT5G64880, NFC5, IAA31, AT1G69470, AT1G29520, AT1G17145, SPPL5, AT2G37150, AT5G07160, CNGC19, AT5G62970, AT3G55240, AT5G27460, AT3G50840, AT3G06220, AT3G19620, PGR5-LIKE A, AT5G18800, MEF14,
AT5G14710, PAPP2C, MIR398c, APC1, AT3G21210, CYP86C3, AT3G56350, AT3G01324, HUA2, AT1G68140, AT5G56560, ABC4, AT3G54520, AT2G16405, AT2G24410, LPPbeta, AT1G55210, ABCG5, DJ1A, NACA5, AT2G25070, AT2G15500, AT1G20100, IGMT1, AT1G10800,
CML38, AT5G02450, AT1G05770, AT3G13500, GLN1.3, CRD1, FLA15, AT1G23000, HAM2, CAO, MEF22, ATPMEPCRC, TOC75-III, AT1G69485, AT2G04045, AT5G25860, ELF3, DPD1, SLK2, BCAT-1, AT5G61940, FBA2, TGG3, AT1G13990, AT5G38000,
AT1G29025, AT5G46510, MGD1, NF-YA6, ABR1, ABCG13, AT1G06923, AT4G28160, AT1G09245, AT1G12340, MIR396b, AT5G41765, AT5G42570, AT4G27700, AT3G48400, AT3G14855, HSFB4, XCP2, AT4G16050, AT1G51745, AT4G11450, AT4G13790, AT5G14110, AT3G53810, AT1G07070,
AT5G40690, AT3G13280, AT3G57790, ATMAK3, AT3G08030, AT5G01390, AT4G20860, AT3G45820, AT4G16720, SPS3F, AT1G50690, AT4G36808, FUT2, WAK5, AT5G61400, AT2G14070, NAC024, AT3G05810, AT5G05220, AT5G01880, AT1G61420, AT3G21338, HCEF1, AT1G53250, ARP2,
ST2A, AT2G20362, AT4G10596, AT2G30670, AT3G21680, AT1G55240, AT2G34010, LRR XI-23, AT1G54420, AHL1, AT4G15010, AT3G45851, AT5G09430, HEMA1, AT3G25572, AT4G13440, XYLT, AT5G43400, CYCD4;1, AT1G68400, FD4, AT5G36190, AT4G05590, AT5G53100, UBP25,
AT5G17750, AT2G45406, AT3G50400, LEA3, AT2G34670, LACS8, AT5G04267, CRF1, SCRL27, AT4G03120, AT4G11560, JAL31, AT1G28860, AT4G28150, AT5G45530, AT4G30030, AT4G15040, YKT61, AT2G16800, AT4G09587, AT1G28700, AT4G37660, AT3G16530, AT3G05165, BRG3,
AT5G56790, AT5G03990, AT3G56360, LAC7, AT5G15265, AT3G24230, AT4G23780, AT4G34950, AT1G11860, TSC10B, AT3G22720, AT2G02590, LCR82, AT2G23830, CAM3, EMB3111, AT2G21780, AT5G23390, ASD2, OTLD1, AT1G70185, AT5G11000, AT4G14780, CYP96A15, AT1G63190,
AT2G08986, RLP23, AT3G28570, AT3G48240, AGL50, AT1G61450, MC9, NAC011, AT3G49320, AT1G12451, AT5G57760, AT3G17530, AT3G16930, GLTP1, AT3G60110, PIMT2, AT3G61790, TBL14, RBL, PPC3, AT5G37310, AT5G62820, GLR3.6, AT4G10430, AT2G12900,
AT5G53680, AT3G01030, AT2G20515, ABCB2, AT5G03745, AT5G04910, AT4G05260, AT5G56770, AT3G04960, UTR2, AT1G27270, CLE41, AT1G69430, AT1G61730, AT3G60070, NYC1, BAP2, AT4G03580, AT4G30260, AT2G16730, AT2G28426, AT3G60080, AT3G46260, MKK3, EPR1,
PUP18, AT2G07440, CYP76C2, AT2G43730, AT3G16070, AT3G15290, AGD8, AT1G61710, KPL, FSD3, AT1G06440, AT2G27740, GGT1, GATA23, AT5G45320, OPT4, AT2G15880, AT5G65300, HY2, AT4G13710, LSF1, AT1G67900, AT5G63900, AT1G66820, AT2G32550,
AT2G16535, GSTU12, AT5G04310, AT4G24160, AT3G44765, AT5G19860, AT1G79130, AT5G65533, AT1G04380, RABH1e, AT1G15860, AT5G49280, AT3G04550, ARAC5, AT4G22754, EDA35, AT3G42150, AT5G12043, AT1G56400, AT4G15810, AT5G07135, AT2G38800, AT5G01420, AT5G40510, AT4G33985,
AT4G21240, AT5G53500, AT5G58740, AT1G32140, ACS7, AT2G44390, AT5G26740, AT1G67400, AT5G03480, TAS3, APT1, DWA2, AT2G34890, XYP1, AT4G34730, SWEET12, PSAH2, AT1G11030, AT1G74820, AT5G09850, CIP1, UMAMIT37, AT3G13230, BGLU15, AT2G03565,
AT2G42300, RLP21, AT1G64330, SNC1, AT1G24430, AT4G34380, ABCA3, ASAT1, HMA2, AT3G30805, AT4G11170, AT5G45440, SPP2, AT5G18910, HSFA3, AT3G12775, WRKY11, AT5G45170, TDX, AT1G56045, AT3G56050, AT5G01800, AT4G29420, AT1G56150, AT1G10330,
AT3G24065, NFU5, AT1G28260, AT5G62200, AT1G30757, FAB1B, AT3G52830, DSK2, AT2G30550, MAP2B, AT1G48990, AT5G53490, CRF7, AT1G52540, AT1G16180, TOM20-1, AT2G22050, PAP22, AT5G60615, CES101, CID4, LCR66, AT4G29905, CBL3, AT3G46750,
AT1G10320, AT2G34120, sks8, AT1G03982, AT5G46010, AT5G18980, AT5G14460, AT2G02770, AT1G70390, AT3G27630, AT2G36710, AT5G09770, MNS2, AT1G47390, AT5G38500, AT1G44180, DOT3, ERL1, A7, AT2G20635, AT2G44360, AT5G55780, AT3G60328, AT2G26440, AT2G42320,
SGR5, CDC25, RPT5B, AT3G52240, AT3G11380, AT5G09670, AT4G12980, TAF11b, SCPL45, AT3G52350, AT3G52260, PP2-B10, MIF2, HVA22D, EMB3006, AT4G10507, AT3G23255, NAC042, AT3G49925, WRKY50, TRM3, RAC10, GLP10, ORC3, GRI,
AT3G47540, ECA1, AT1G78940, AT2G46375, AT1G73480, RGF4, NDP1, FBW2, MS2, AT3G59200, APO3, AT1G52330, AT3G20978, PYL6, EBS3, AT1G26916, AT3G25590, AT4G39810, MEE48, AT4G03285, AT5G07820, AT4G21260, AT1G30680, AT2G10260, ALS3,
AT4G05430, AT3G12650, AtIPCS2, AT5G19060, AT2G41480, AT5G64430, OBE2, AAC1, AT4G12790, AT1G50580, ASP4, MIR847, AT3G08520, AT5G18090, AT5G43455, AT1G79480, ABCB18, TMN7, GSTU27, LDOX, AT4G35025, TBL20, AT5G09560, AT4G18950, AT5G51260,
AT5G17390, AT2G47820, RBL2, AT1G80030, PPD5, AT1G48450, AT3G07570, AT3G59490, AT4G36580, AT4G36430, AT3G50380, NUDT6, AT3G12320, KCS19, AT5G64030, DOGT1, AT1G33710, TBL24, AT1G01320, AT1G61880, AT1G06760, SLAH1, CDKC;1, HEMA2, AT4G34215,
AT1G64380, AT3G18180, CNGC16, PRMT6, AT3G43930, ATGLR1.2, PREP1, PP2-B8, AT4G11910, AT1G66080, AT3G01190, NAC13, COBL10, AT2G39790, AT3G47080, AT3G04200, AT3G11580, AT4G36010, AT3G52345, AT3G06890, HB-7, HEMB1, AT3G13160, DHS2, AAE14,
AT5G24880, AT5G49640, AT2G32785, AT1G61440, AT1G70110, NDB4, AT3G20170, AT4G05470, UXS3, UGT71C2, AT4G30040, AT1G26320, AT3G16600, IDH-IV, AT1G34570, AT4G11700, AT2G28270, WAKL2, AT1G12855, ARO1, MIR168a, CYP97B3, AT1G61500, AT3G58210, AT1G26970,
AT1G60750, FLA17, RLP47, AT1G30910, AT5G08360, IMPA-5, AT5G02140, UBC32, AT3G06640, C2, CLE25, TRXF2, CDT1B, Cpn60beta2, MES18, AT5G46105, AT1G17310, PUB25, PDS3, AT3G26350, CYSA, RDUF1, AT1G74780, VAP27-1, AT4G09100,
ABCD2, HCF136, TRIP-1, RPA, AT5G35526, AT1G50575, AT1G09300, AT3G26380, RHS14, AT3G07830, AT3G49990, AT3G63290, AT5G48710, YSL3, PRA1.A2, GTE3, AT5G04386, AT1G05150, AT1G29500, AT5G27220, AT5G46710, TET14, AT5G27010, AT1G21500, AT3G43180,
AT1G01500, AT3G27330, PXY, AT4G26310, AT5G47590, SHM4, AT4G39670, AT1G52450, AT4G08910, AT5G26805, ACP4, OFP9, AT5G18970, AT1G03320, AT3G30705, AT5G53635, AT2G31345, CYP76G1, AT5G03450, AT4G11570, AT2G32310, AT1G68470, AT2G44330, NDB3, AT1G53260,
LSH4, AT5G05020, AT2G43340, AT5G18920, AT3G12850, AT1G62981, EB1C, AT5G37840, AT4G08160, AT2G18910, AT5G26080, AT1G26200, PAF2, AT4G10480, CCL, AT4G17713, AT1G52060, AT1G68970, AT3G19240, AT4G33610, AT3G45070, AT3G46890, arpc2b, WIT2, AT3G30235,
AT1G16225, HEMD, AT5G37590, AT5G11940, ABCC5, AT3G57460, PMT1, AT1G33925, ROP1, AT1G22610, AT4G01030, AT5G44005, AT5G38386, ATMAP65-6, AT1G07460, AT1G34580, RALFL20, AT5G11325, GAD4, AT1G52855, AT5G46530, NAC088, NAC050, SNF7.1, AT1G12590,
AT5G54100, AT4G17720, NTRC, AT5G38905, SYTD, AT5G14700, AR192, AT1G11160, AT1G66920, AT5G03180, AT5G05750, AT2G27505, AT1G77420, AT2G35470, AT4G39300, AT5G65180, AT1G78420, AT3G46870, AtPOT1a, RTFL2, AT5G39670, GHR1, OTP86, AT5G55960, MPK3,
AT1G05615, AL2, ZFP11, HIK, AT5G02385, AT2G38580, ERF12, THFS, AT4G31260, PRA1.B4, AT3G61300, SUF4, AT1G71200, SVL4, IRX15, ICK1, AGL103, CYP96A1, HDA9, FLA14, TET3, AT1G12990, AT3G43960, CSLB03
